increased resistance to chemical
Schizosaccharomyces pombe, PomBase single-locus phenotype annotations

A phenotype in which cells in a population show increased resistance to a chemical stimulus. Resistance to a chemical is usually measured by determining the maximum concentration of the chemical at which a population of cells grow and divide, and cells are deemed resistant to a chemical if they survive at a concentration of the chemical that does not allow wild type cells to grow.

Identifier: FYPO:0002682
Synonyms: resistant to chemical
Parent terms: is a abnormal cell population growth
Child terms with annotated genes: increased resistance to chemical during vegetative growth (3631)
Further genes annotated only to more specific terms: 3631

Genes whose perturbation gives this phenotype (1):
- ghs2 (glucosidase): ghs2-Y478I (amino_acid_mutation, Not assayed or wild type, cell growth assay) PMID:42786154
